GO term: serine import into mitochondrion
Species: Homo sapiens
Database: Gene Ontology annotations
Description: The process in which serine is transported from the cytosol into the mitochondrial matrix.
Identifier: GO:0140300
Parent terms: is a amino acid transmembrane transport; is a serine transport; is a import into the mitochondrion; is a carboxylic acid transmembrane transport
Aspect: biological process
Evidence codes: IBA biological aspect of ancestor; IDA direct assay; IEA electronic annotation

Genes annotated directly (3):
- SFXN1 (sideroflexin 1): involved in, IDA PMID:30442778; IBA; IEA
- SFXN2 (sideroflexin 2): involved in, IBA
- SFXN3 (sideroflexin 3): involved in, IDA PMID:30442778; IBA
